integrin alpha2-beta1 complex (GO:0034666)
Mus musculus, miEAA, GO Annotations indirect mature

microRNAs (4):
mmu-miR-124-3p mmu-miR-223-3p mmu-miR-26a-5p mmu-miR-362-5p
